Disease: salpingitis
Species: Mus musculus
Database: Rat Genome Database disease ontology annotations
Description: A fallopian tube disease that is characterized by inflammation of the fallopian tube.
Identifier: DOID:5733
Synonyms: salpingitides
Parent terms: is a pelvic inflammatory disease; is a fallopian tube disease
Evidence codes: IMP mutant phenotype; ISO sequence orthology

Genes annotated directly (1):
- Cftr (CF transmembrane conductance regulator): IMP PMID:19012687; ISO PMID:19012687 | treatment, ISO PMID:19012687
